Organism: Homo sapiens
Source: Gene Ontology annotations
Aspect: biological process
Evidence codes: IBA biological aspect of ancestor; IDA direct assay; ISS sequence or structural similarity

Genes annotated directly (8):
- BMP2 (bone morphogenetic protein 2): involved in, IDA PMID:19584291
- BMP5 (bone morphogenetic protein 5): involved in, IDA PMID:19584291
- CILP (cartilage intermediate layer protein): involved in, IDA PMID:12746903; IBA
- IGFBP5 (insulin like growth factor binding protein 5): involved in, IDA PMID:10766744
- INPPL1 (inositol polyphosphate phosphatase like 1): involved in, IBA
- MIR1-1 (microRNA 1-1): involved in, ISS (occurs in cardiac muscle cell)
- MIR29C (microRNA 29c): involved in, IDA (occurs in endothelial cell of umbilical vein) PMID:26045889; IDA (occurs in endothelial cell of umbilical vein) PMID:26175848
- NKX3-1 (NK3 homeobox 1): involved in, ISS

GO term: negative regulation of insulin-like growth factor receptor signaling pathway
Any process that stops, prevents, or reduces the frequency, rate or extent of insulin-like growth factor receptor signaling.
Identifier: GO:0043569
Synonyms: down regulation of insulin-like growth factor receptor signaling pathway; down-regulation of insulin-like growth factor receptor signaling pathway; downregulation of insulin-like growth factor receptor signaling pathway; negative regulation of IGF receptor signaling pathway; negative regulation of IGF receptor signalling pathway; negative regulation of insulin-like growth factor receptor signalling pathway
Parent terms: is a negative regulation of signal transduction; is a regulation of insulin-like growth factor receptor signaling pathway
Regulates: negatively regulates insulin-like growth factor receptor signaling pathway
